Organism: Homo sapiens
Source: miEAA, NPInter mature

microRNAs (2):
hsa-miR-374a-3p, hsa-miR-374b-3p

microRNA set: JAKMIP3
